Gene list: Inh L1-3 VIP FNDC1 - Brain
Species: Homo sapiens
Database: Enrichr library HuBMAP ASCTplusB augmented 2022
Set type: marker genes of a cell type
Resource: https://hubmapconsortium.github.io/ccf-asct-reporter/

Genes (103):
- NFASC (neurofascin)
- SLC6A1 (solute carrier family 6 member 1)
- CHL1 (cell adhesion molecule L1 like)
- CSRNP3 (cysteine and serine rich nuclear protein 3)
- PHYHIPL (phytanoyl-CoA 2-hydroxylase interacting protein like)
- KIF1A (kinesin family member 1A)
- NEXMIF (neurite extension and migration factor)
- LRRTM3 (leucine rich repeat transmembrane neuronal 3)
- CADM2 (cell adhesion molecule 2)
- PLP1 (proteolipid protein 1)
- SLITRK1 (SLIT and NTRK like family member 1)
- ATCAY (ATCAY kinesin light chain interacting caytaxin)
- SEC14L5 (SEC14 like lipid binding 5)
- GABRB3 (gamma-aminobutyric acid type A receptor subunit beta3)
- IGSF11 (immunoglobulin superfamily member 11)
- SEZ6L (seizure related 6 homolog like)
- PDZRN4 (PDZ domain containing ring finger 4)
- GRID1 (glutamate ionotropic receptor delta type subunit 1)
- FAM13C (family with sequence similarity 13 member C)
- KIF5C (kinesin family member 5C)
- PLCL1 (phospholipase C like 1 (inactive))
- MPPED2 (metallophosphoesterase domain containing 2)
- AMER2 (APC membrane recruitment protein 2)
- RIC3 (RIC3 acetylcholine receptor chaperone)
- GALNT8 (polypeptide N-acetylgalactosaminyltransferase 8)
- B3GALT2 (beta-1,3-galactosyltransferase 2)
- SRCIN1 (SRC kinase signaling inhibitor 1)
- GRM3 (glutamate metabotropic receptor 3)
- LRRC55 (leucine rich repeat containing 55)
- SCG3 (secretogranin III)
- CNTNAP4 (contactin associated protein family member 4)
- RAB3C (RAB3C, member RAS oncogene family)
- ABCC8 (ATP binding cassette subfamily C member 8)
- CACNA1E (calcium voltage-gated channel subunit alpha1 E)
- ZNF536 (zinc finger protein 536)
- LOC101927286
- ADARB2 (adenosine deaminase RNA specific B2 (inactive))
- NXPH1 (neurexophilin 1)
- NCAM1 (neural cell adhesion molecule 1)
- KEL (Kell metallo-endopeptidase (Kell blood group))
- PAK5 (p21 (RAC1) activated kinase 5)
- ASXL3 (ASXL transcriptional regulator 3)
- CDH20 (cadherin 20)
- NRG3 (neuregulin 3)
- ADGRB3 (adhesion G protein-coupled receptor B3)
- AKAP6 (A-kinase anchoring protein 6)
- PEX5L (peroxisomal biogenesis factor 5 like)
- OTUD7A (OTU deubiquitinase 7A)
- NCAN (neurocan)
- PSD2 (pleckstrin and Sec7 domain containing 2)
- B3GAT1 (beta-1,3-glucuronyltransferase 1)
- NOL4 (nucleolar protein 4)
- SH3GL3 (SH3 domain containing GRB2 like 3, endophilin A3)
- DDX25 (DEAD-box helicase 25)
- PTPRD (protein tyrosine phosphatase receptor type D)
- LSAMP (limbic system associated membrane protein)
- SORCS1 (sortilin related VPS10 domain containing receptor 1)
- KCNK10 (potassium two pore domain channel subfamily K member 10)
- CNTN1 (contactin 1)
- KCNH8 (potassium voltage-gated channel subfamily H member 8)
- DLG2 (discs large MAGUK scaffold protein 2)
- PCSK2 (proprotein convertase subtilisin/kexin type 2)
- ATP13A4 (ATPase 13A4)
- ANK2 (ankyrin 2)
- ERBB4 (erb-b2 receptor tyrosine kinase 4)
- HS3ST5 (heparan sulfate-glucosamine 3-sulfotransferase 5)
- ATP8A1 (ATPase phospholipid transporting 8A1)
- PHACTR3 (phosphatase and actin regulator 3)
- SORCS3 (sortilin related VPS10 domain containing receptor 3)
- PLPPR1 (phospholipid phosphatase related 1)
- DSCAML1 (DS cell adhesion molecule like 1)
- LOC101928842 (uncharacterized LOC101928842)
- GRIA2 (glutamate ionotropic receptor AMPA type subunit 2)
- STOX2 (storkhead box 2)
- HAPLN2 (hyaluronan and proteoglycan link protein 2)
- NKAIN2 (sodium/potassium transporting ATPase interacting 2)
- PLEKHH1 (pleckstrin homology, MyTH4 and FERM domain containing H1)
- KLHL32 (kelch like family member 32)
- SLAIN1 (SLAIN family member 1)
- CTNNA2 (catenin alpha 2)
- FUT9 (fucosyltransferase 9)
- SHISA7 (shisa family member 7)
- CTNNA3 (catenin alpha 3)
- ST18 (ST18 C2H2C-type zinc finger transcription factor)
- ASTN1 (astrotactin 1)
- DIPK1C (divergent protein kinase domain 1C)
- CNTN2 (contactin 2)
- TMEM132C (transmembrane protein 132C)
- STMN4 (stathmin 4)
- LRP2 (LDL receptor related protein 2)
- CTNND2 (catenin delta 2)
- LRRC7 (leucine rich repeat containing 7)
- TMEM229A (transmembrane protein 229A)
- LRRTM1 (leucine rich repeat transmembrane neuronal 1)
- ACTN2 (actinin alpha 2)
- GNAO1 (G protein subunit alpha o1)
- ADCY5 (adenylate cyclase 5)
- DPP10 (dipeptidyl peptidase like 10)
- CD200 (CD200 molecule)
- PTPRZ1 (protein tyrosine phosphatase receptor type Z1)
- ELAVL3 (ELAV like RNA binding protein 3)
- UNC79 (unc-79 subunit of NALCN channel complex)
- NRXN1 (neurexin 1)
